# PMC5379981 F6

Organism: Homo sapiens
Source: Enrichr library PFOCR Pathways 2023
Set type: genes read from a pathway figure of a published paper
Resource: https://pfocr.wikipathways.org/

Genes (9):
MLH1, MSH2, MSH6, PMS2, POLN, SMUG1, TDG, TDG-PS, UNG

Study: PMC5379981
